Organism: Homo sapiens
Source: MSigDB 2026.2.Hs, GO biological process

Members (219):
SCN11A, FCER1A, NMI, IL1B, C5AR1, CAMP, CXCR2, CD177, CX3CR1, MCUB, CSF1, SHPK, CLU, PREX1, CD300A, FPR2, STK39, IL31RA, RHOH, IFNGR1, TNIP2, ANXA3, ITGAM, HAVCR1, GPR15LG,
FES, PIK3CG, TLR9, FOXP1, IL16, PLA2G2A, CD226, SLC11A1, MIF, FCGR3A, GNAI1, VSIG4, CX3CL1, MRGPRX2, IL33, CCL3, JAK2, AIF1, HYAL2, DYSF, LRRK2, NR4A3, SBNO2, RAB44, CEBPA,
PRG3, AGER, TLR1, FCAR, LCP2, SYT11, IFNGR2, TAFA3, ADGRE2, C1QA, MIR142, UNC13D, FN1, PLA2G3, IL1R1, CXCR1, SNCA, LYN, CBL, PIK3CD, IL13, TMEM106A, IL1RAP, WNK4, LDLR,
VAMP8, TGFBR2, BATF, MMP8, SPHK2, TYROBP, DOCK2, FER, ZC3H12A, MIR145, NFKBIZ, TLR4, PTPN11, CLEC4D, GAB2, HAVCR2, PTPN6, MAPT, CD2, GRN, BATF3, SPI1, CD84, PTPRE, PDPK1,
GATA2, DCSTAMP, FAM76B, CLNK, CLEC12A, BPI, TREM2, CCR2, KMT2E, WNT5A, FERRY3, CXCL6, CD93, PYCARD, UBD, NR1D1, F2RL1, KIT, ENPP3, BATF2, ADORA3, STXBP3, CXCL8, LBP, AZU1,
MT1G, TSLP, S100A13, ANXA1, CD300LF, TTBK1, MFHAS1, CHGA, VAMP2, GPR137B, SLC18A2, DNASE1, DNASE1L3, MYO18A, IRGM, STXBP2, IFI35, NPY, RAC2, STAP1, SYK, LRFN5, CST7, FGR, VAMP7,
APP, IL10RA, TAC1, PLCG2, CRLF2, NECTIN2, IL6, LILRA2, PLA2G4A, KARS1, IFNG, CCL5, ADAM9, PRKCD, SNAP23, IL15, IL4R, HSPD1, IL10, SPHK1, CD200, SNX4, STX4, ITGB2, FCGR2B,
EDN2, HMGB1, PLPP6, CSF2, MIR130A, PTPRC, JUND, NR1H3, MIR181C, LILRB4, TRAF3IP2, PLA2G10, PLSCR1, SLAMF1, PJA2, CTSG, LGALS9, FCER1G, S100A12, MIR125A, SLC7A2, CD74, GNAQ, CNR2, GRP,
FCER2, TNF, GATA1, TLR6, IL4, CD33, CALHM2, STXBP1, MILR1, SRC, DHRS2, BTK, ADAM10, THBS1, SPACA3, CAMK4, CRTC3, IGHE, IL33R

Set: GOBP_MYELOID_LEUKOCYTE_ACTIVATION
myeloid leukocyte activation
Exact source: GO:0002274
